YPT31
Saccharomyces cerevisiae, YeastEnrichr library PPI Hubs BioGRID 2018

Set type: interaction partners of the named gene

Genes (53):
- MSB3 (Rab GTPase-activating protein MSB3)
- ALO1 (D-arabinono-1,4-lactone oxidase)
- GDI1 (Gdi1p)
- IRC6 (Irc6p)
- VPS54 (Vps54p)
- SSA2 (Hsp70 family chaperone SSA2)
- SEC7 (Arf family guanine nucleotide exchange factor SEC7)
- TLG2 (t-SNARE syntaxin TLG2)
- PEP12 (SNAP receptor PEP12)
- RPN11 (proteasome regulatory particle lid subunit RPN11)
- SSA1 (Hsp70 family ATPase SSA1)
- ATG8 (ubiquitin-like protein ATG8)
- TRS130 (transport protein particle complex II subunit TRS130)
- ATG27 (Atg27p)
- DHH1 (DExD/H-box ATP-dependent RNA helicase DHH1)
- HSP82 (Hsp90 family chaperone HSP82)
- SEC24 (COPII subunit SEC24)
- VPS34 (phosphatidylinositol 3-kinase VPS34)
- BFR1 (Bfr1p)
- YIP4 (Yip4p)
- ATG9 (autophagy protein ATG9)
- KAP123 (karyopherin KAP123)
- APL1 (Apl1p)
- SEC2 (guanine nucleotide exchange factor SEC2)
- SEC23 (GTPase-activating protein SEC23)
- SRO9 (Sro9p)
- APL2 (Apl2p)
- YIP3 (Yip3p)
- GIS2 (mRNA-binding translational activator GIS2)
- RCY1 (Rcy1p)
- GMH1 (Gmh1p)
- YPT1 (Rab family GTPase YPT1)
- CDC19 (pyruvate kinase CDC19)
- VPS30 (beclin 1)
- BET3 (TRAPP complex core subunit BET3)
- GLC7 (type 1 serine/threonine-protein phosphatase catalytic subunit GLC7)
- MYO2 (myosin 2)
- VPS15 (ubiquitin-binding serine/threonine protein kinase VPS15)
- YIP1 (transporter YIP1)
- SSB2 (Hsp70 family ATPase SSB2)
- SEC13 (GTPase-activating protein SEC13)
- SLF1 (Slf1p)
- HSP104 (chaperone ATPase HSP104)
- ATG23 (Atg23p)
- YIF1 (protein transporter YIF1)
- RAD59 (Rad59p)
- CMR1 (Cmr1p)
- YPT31 (Rab family GTPase YPT31)
- ESP1 (separase)
- SED5 (t-SNARE syntaxin)
- YNL146W (uncharacterized protein)
- PRM3 (pheromone-regulated protein PRM3)
- PUF3 (mRNA-binding protein PUF3)
